oxaloacetate transport
Saccharomyces cerevisiae S288C, Gene Ontology annotations

The directed movement of oxaloacetate, the anion of oxobutanedioic acid, into, out of or within a cell, or between cells, by means of some agent such as a transporter or pore.

Identifier: GO:0015729
Parent terms: is a C4-dicarboxylate transport
Child terms with annotated genes: oxaloacetate(2-) transmembrane transport (2)
Aspect: biological process
Evidence codes: IBA biological aspect of ancestor; IDA direct assay

Genes annotated directly (2):
- DIC1 (Dic1p): involved in, IBA
- OAC1 (Oac1p): involved in, IDA PMID:10428783
